Relations of Homo sapiens SOX10 in curated interaction databases, through Pathway Commons

SOX10 interacts with ALX4 (HPRD) [PMID 16582099]; ARID1A (IntAct/BioGRID) [PMID 35140242]; ARID1B (IntAct/BioGRID) [PMID 35140242]; ARID2 (IntAct/BioGRID) [PMID 35140242]; ARID4B (IntAct/BioGRID) [PMID 35140242]; ATXN1L (IntAct/BioGRID) [PMID 35140242]; BCL7A (IntAct/BioGRID) [PMID 35140242]; BCL9 (IntAct/BioGRID) [PMID 35140242]; BRD7 (IntAct/BioGRID) [PMID 35140242]; BRMS1L (IntAct/BioGRID) [PMID 35140242]; C10orf55 (IntAct/BioGRID) [PMID 32296183]; CDK6 (IntAct/BioGRID) [PMID 22094256]; CEBPA (HPRD) [PMID 16582099]; CHD7 (BioGRID) [PMID 26928066]; CIC (IntAct/BioGRID) [PMID 35140242]; CRX (IntAct/BioGRID) [PMID 32296183]; DAZAP2 (IntAct/BioGRID) [PMID 32296183]; DCAF7 (IntAct/BioGRID) [PMID 35140242]; DLX5 (HPRD) [PMID 16582099]; DPF1 (IntAct/BioGRID) [PMID 35140242]; DPF2 (IntAct/BioGRID) [PMID 35140242]; EGR2 (HPRD) [PMID 16582099]; EP300 (IntAct/BioGRID) [PMID 35140242]; EPAS1 (BioGRID) [PMID 23275444]; ERG (IntAct) [PMID 35914814].
SOX10 interacts with EXOC5 (IntAct/BioGRID) [PMID 21988832]; FBXW7 (BioGRID) [PMID 26461473]; GPS2 (IntAct/BioGRID) [PMID 35140242]; GSK3B (BioGRID) [PMID 26461473]; HHEX (HPRD) [PMID 16582099]; HIVEP1 (HPRD) [PMID 16582099]; HMG20A (IntAct/BioGRID) [PMID 35140242]; HNF1B (BioGRID) [PMID 35140242]; HNF4A (BIND) [PMID 14988562]; HOXA3 (HPRD) [PMID 16582099]; HOXC4 (HPRD) [PMID 16582099]; HSF4 (IntAct/BioGRID) [PMID 32296183]; JUN (HPRD) [PMID 16582099]; KAT5 (IntAct) [PMID 32814053]; KDM6A (IntAct/BioGRID) [PMID 35140242]; KMT2D (IntAct/BioGRID) [PMID 35140242]; LDB1 (IntAct/BioGRID) [PMID 35140242]; LMO3 (IntAct) [PMID 32814053]; MAGED1 (IntAct/BioGRID) [PMID 32296183]; MAPK1 (BioGRID) [PMID 29295999]; MEOX1 (HPRD) [PMID 16582099]; NCOA2 (IntAct/BioGRID) [PMID 35140242]; NCOA3 (IntAct/BioGRID) [PMID 35140242]; NCOR1 (IntAct/BioGRID) [PMID 35140242]; NCOR2 (IntAct/BioGRID) [PMID 35140242].
SOX10 interacts with NFIA (IntAct/BioGRID) [PMID 35140242]; NFIB (IntAct/BioGRID) [PMID 35140242]; NFIC (IntAct/BioGRID) [PMID 35140242]; NFIX (BioGRID) [PMID 35140242]; NKX2-5 (IntAct/BioGRID) [PMID 35140242]; NMI (IntAct/BioGRID/HPRD) [PMID 16214168]; OLIG2 (HPRD) [PMID 16582099]; OTUB2 (BioGRID) [PMID 30662561]; PAX3 (BIND/IntAct/BioGRID/HPRD) [PMID 10942418, 11029584, 12668617]; PAX6 (HPRD) [PMID 16582099]; PAXIP1 (IntAct/BioGRID) [PMID 35140242]; PBRM1 (IntAct/BioGRID) [PMID 35140242]; PCGF1 (IntAct/BioGRID) [PMID 35140242]; PHF10 (IntAct/BioGRID) [PMID 35140242]; POU3F2 (BIND/IntAct/BioGRID/HPRD) [PMID 11029584]; POU3F3 (HPRD) [PMID 16582099]; POU5F1 (HPRD) [PMID 16582099]; POU6F2 (IntAct/BioGRID) [PMID 32296183]; PPIA (IntAct) [PMID 32814053]; PRKCA (IntAct) [PMID 32814053]; PROSER1 (IntAct/BioGRID) [PMID 35140242]; PRRX1 (HPRD) [PMID 16582099]; PRRX2 (HPRD) [PMID 16582099]; RCAN1 (IntAct) [PMID 35914814]; RSPH1 (IntAct) [PMID 35914814].
SOX10 interacts with SETDB1 (IntAct) [PMID 32814053]; SMARCA2 (IntAct/BioGRID) [PMID 35140242]; SMARCD1 (IntAct/BioGRID) [PMID 35140242]; SP1 (HPRD) [PMID 16582099]; SUMO1 (IntAct/HPRD) [PMID 16494873]; SUMO2 (HPRD) [PMID 16494873]; SUMO3 (HPRD) [PMID 16494873]; TBL1X (IntAct/BioGRID) [PMID 35140242]; TCF12 (HPRD) [PMID 16582099]; TFAM (IntAct/BioGRID) [PMID 35140242]; TIAM1 (IntAct) [PMID 35914814]; TLE1 (IntAct/BioGRID) [PMID 35140242]; TRPS1 (IntAct/BioGRID) [PMID 35140242]; UBE2I (IntAct/BioGRID/HPRD) [PMID 16494873, 29295999]; UTF1 (HPRD) [PMID 16582099]; YWHAG (IntAct) [PMID 32814053]; ZNF281 (IntAct/BioGRID) [PMID 35140242]; ZNF608 (IntAct/BioGRID) [PMID 35140242]; ZNF609 (IntAct/BioGRID) [PMID 35140242].